ABri amyloidosis
Homo sapiens, GenCC gene-disease validity submissions

Identifier: MONDO:0008306

Genes (1):
- ITM2B (integral membrane protein 2B): strong (autosomal dominant, Genomics England PanelApp); supportive (autosomal dominant, Orphanet) PMID:10391242; moderate (autosomal dominant, ClinGen) PMID:10391242 PMID:10781099
